SPACA4 (Homo sapiens): relations recorded in curated interaction databases

SPACA4 interacts with FAM120A (BioGRID) [PMID 26186194]; GALNS (IntAct/BioGRID) [PMID 28514442]; GRN (IntAct/BioGRID) [PMID 26186194, 28514442, 33961781]; HSPA5 (IntAct/BioGRID) [PMID 26186194, 28514442]; MVK (IntAct/BioGRID) [PMID 26186194, 28514442, 33961781]; NIF3L1 (IntAct/BioGRID) [PMID 26186194, 28514442]; NLN (IntAct/BioGRID) [PMID 28514442, 33961781]; TEX101 (IntAct/BioGRID) [PMID 30097533].